Organism: Homo sapiens
Source: miEAA, miRWalk GO mature

microRNAs (51):
- hsa-miR-186-5p
- hsa-miR-200b-3p
- hsa-miR-224-5p
- hsa-miR-383-5p
- hsa-miR-330-3p
- hsa-miR-302d-3p
- hsa-miR-520h
- hsa-miR-93-5p
- hsa-miR-504-5p
- hsa-miR-372-3p
- hsa-miR-503-5p
- hsa-miR-9-5p
- hsa-miR-140-5p
- hsa-miR-145-5p
- hsa-miR-205-5p
- hsa-miR-200c-3p
- hsa-miR-20b-5p
- hsa-miR-107
- hsa-miR-106a-5p
- hsa-miR-373-3p
- hsa-miR-486-5p
- hsa-miR-34b-5p
- hsa-miR-155-5p
- hsa-miR-331-3p
- hsa-miR-15a-5p
- hsa-miR-147a
- hsa-miR-134-5p
- hsa-miR-361-5p
- hsa-miR-126-3p
- hsa-miR-20a-5p
- hsa-miR-150-5p
- hsa-miR-30a-5p
- hsa-miR-29b-3p
- hsa-miR-424-5p
- hsa-miR-106b-5p
- hsa-miR-21-5p
- hsa-miR-335-5p
- hsa-miR-29c-3p
- hsa-miR-34b-3p
- hsa-miR-17-5p
- hsa-miR-101-3p
- hsa-miR-34a-5p
- hsa-miR-378a-3p
- hsa-miR-92a-3p
- hsa-miR-484
- hsa-miR-520g-3p
- hsa-miR-125a-5p
- hsa-miR-133a-3p
- hsa-miR-16-5p
- hsa-miR-15b-5p
- hsa-miR-195-5p

microRNA set: GO0090037 positive regulation of protein kinase c signaling cascade
